# NHLH2 (nescient helix-loop-helix 2)

Organism: Homo sapiens
Source: ChEA3 tissue library, upper GI
Content: genes co-expressed with the factor in samples of this tissue

Co-expressed genes (300):
P2RY2, FAT2, RASAL1, C6orf132, EPHA1, AC003002.4, ZNF812P, EHF, CERS3, SACK1B, CYP4F22, CA12, GDF7, CLIC3, SMURF2, RP1-317E23.6, HS3ST3A1, DUX4L26, TGM1, CDH16, LTB4R, C22orf23, MTND5P2, HOXB1, PTGES3P1,
GS1-124K5.10, UBE2D3P2, CENPCP1, ATP6V0A4, HMGN1P36, A2ML1, XXBAC-BPG111L9.8, CH17-39B16.2, ABCF2P1, DOCK11P1, AC009506.2, HLA-G, FUNDC2P2, AC003682.17, CLCP2, RP11-1166P10.8, LYPD3, ALDH4A1, RARG, GUCY2D, SLC7A1, DENND10P1, ADH7, EYA2, CRYBG1,
CTBP2P8, CELSR2, CEACAM1, KLK5, GLTPD2, RPSAP55, SUSD4, NCCRP1, PLEKHM1, CEMIP, RP11-177C12.1, DSG3, TIAM1, SACK1F, FHIP1A, HRNR, CRYBG2, GJB6, NIBAN2, XDH, PRDM1, RP11-311D14.1, RHCG, H2AC16, SLFNL1,
UGT1A7, IVL, PGD, TRIM29, C15orf62, SHC3, PKP1, GRB7, EVX2, IFFO2, DSC3, ZBTB7B, LCE3E, NDST1, CTC-281F24.5, H2BC17, IL1RN, H3C8, TRPM2, PPL, MAP3K9, CDHR1, TMEM154, GRHL3, DSG1,
AC010522.1, AHNAK2, PRRG2, SBF1, EVPL, XG, UCK2, MYBPC3, PROM2, MAB21L4, OTOP2, SLC13A2, NECTIN1, KRT32, GOLGA6L17P, KLK7, PPARGC1B, STIM1, H4C2, GBP6, SACK1C, TTLL11, SLC22A23, MSNP1, PGLYRP3,
DIO2, ITPKC, CYSRT1, NMRK1, SACK1G, PTK6, SLC6A1, ZBTB7C, KRT15, TGM3, SERPINB1, SPTBN2, TTC22, EPHA2, DOCK9, KRT24, SDR16C5, GRN, BICD2, H2AC17, PDXK, KLK8, GJB2, TSHB, GSDMC,
GPR157, U91328.2, GLTP, BUB1B-PAK6, ADCY3, SERPINB3, GLIPR1L1, STRADBP1, FAM90A15, CUBNP2, AP000949.1, SHLD2P3, FAM90A5, FAM90A14, CUL9, KLHDC7A, FAM90A18, FAM90A19, INSM2, FAM90A16, FAM90A3, FAM90A9, CLCA2, RP11-613C6.4, VN1R12P,
RP11-374M1.10, RPS24P7, AQP3, MPZL2, TMPRSS11A, PTTG3P, HNRNPA1P2, PCDH1, MAGEB16, PRKCH, CYP2D6, CELSR1, ACAP3, CLDN17, DUOX1, LYNX1, KHDC1, S100A14, AC069368.3, RP11-751K21.1, GNA15, CDC42BPG, NLRX1, ZPR1, CES2,
SERPINB13, CICP9, EHD3, ENO1P4, PKP3, SPTBN5, DBNL, VSIG10L, EVPLL, FETUB, DENND2C, RAPGEFL1, GPT2, GRHL1, NBEAL2, CTB-85P21.1, RP11-603J24.9, RYKP1, ALDH3A1, ZNF185, CWH43, DSC2, RPL7P21, S100A9, SLURP1,
RYR1, IKZF2, ACTL10, KRT6A, CBY2, RHOV, CAMSAP1, SEMA3F, KLK11, CAPN14, TNPO1P3, HES2, ARHGEF4, AF131216.1, RP4-576H24.2, PPP2R2C, ADGRF4, DNAJC5, MUC21, HS6ST1P1, H3C2, ADGRE4P, INS-IGF2, SERINC4, CX3CR1,
ABLIM1, TFCP2L1, IL36R, CLTB, OTOP3, TGM5, BCL11B, UST, IGHG4, LSS, IRF3, NPM1P14, SDR42E1, MAP3K6, AC011513.3, POF1B, CCDC134, TEPSIN, GGTA1P, SBSN, H2AC14, CD2, S100A16, TMPRSS11E, KRT13,
IGLV7-43, CTSLP8, SPRR2A, RPS27P15, ZBTB7A, PTPN13, TPSD1, DNAJB12, ZNF750, SDC1, GATB, ADAM15, DSP, SFN, KREMEN1, SERPINB4, IPPK, DAPL1, FABP5, TMPRSS11D, RPL3, RP11-356M20.2, FASTKD4, CRB2, RAB10
